Organism: Mus musculus
Source: MSigDB 2026.2.Mm, Mammalian Phenotype Ontology

Members (227):
4933434E20Rik, Abl1, Ace, Ackr3, Actn2, Acvr2b, Adam19, Adamtsl2, Adgrl2, Adm2, Anks6, Ate1, Atg16l1, Atp11a, Atp2a2, Auts2, B9d2, Baz1b, Bmp4, Brd2, Cap2, Carm1, Casq2, Cav3, Cc2d2a,
Ccdc39, Ccn1, Cep290, Cers1, Cert1, Cfap53, Cfc1, Chd2, Chtop, Cited2, Cmya5, Cntrl, Cog6, Col4a2, Coro1c, Cox15, Cplane1, Cplane2, Crebbp, Crkl, Ctsl, Cybb, Cyfip2, Cyp51, Dand5,
Dchs1, Dhrs3, Dlc1, Dll4, Dmd, Dnaaf4, Dnah11, Dnah5, Drc1, Dync2h1, Egln1, Ep300, Epha3, Erbb2, Etv6, Fat4, Fbln1, Fbn1, Fgf10, Fgf15, Fgf16, Fgf9, Fgfr2, Fig4, Fkbp1a,
Flna, Foxh1, Foxj1, Frem2, Gata4, Gata5, Gja1, Gja5, Grk2, Gys1, H13, Has2, Hdac7, Heg1, Hexim1, Hey2, Hif3a, Hras, Hsd17b7, Htr2b, Hyal2, Ift172, Ift27, Ift74, Ift88,
Ighmbp2, Invs, Irx4, Isl1, Jag1, Jarid2, Jup, Kat6a, Kidins220, Klf3, Lats2, Lbx1, Lefty1, Lefty2, Lemd2, Lmna, Ltbp1, Ly6e, Map3k3, Maz, Mef2c, Megf8, Mgrn1, Micu2, Morc2a,
Mrgprd, Mrtfa, mt-Rnr2, Mybpc3, Myh10, Myh6, Myl7, Myo18b, Myoz2, Mypn, Ncf1, Nebl, Nipbl, Nkx2-5, Nodal, Nos3, Npat, Nr1d2, Nrp1, Nsd2, Ntf3, Ntrk3, Nub1, Osr1, Pabir1,
Pard3, Pcnt, Pcsk5, Pcsk6, Pdgfra, Pdgfrb, Pdlim7, Pds5a, Pds5b, Pdzk1, Pierce1, Pikfyve, Pitx2, Pkd1, Pkd2, Pkp2, Plagl1, Plxnd1, Polb, Popdc1, Popdc2, Prickle1, Prkag2, Prmt7, Psph,
Pth1r, Ptpn11, Raf1, Rap1gds1, Rbm20, Rbpms, Robo1, Rpgrip1l, Rxra, Ryr1, Sbsn, Scn5a, Scn8a, Sema3a, Sema3d, Setd5, Sh3pxd2a, Shh, Shox2, Sirt1, Slc8a1, Smarcd3, Smg9, Sos1, Speg,
Srsf10, Ssr2, Tbc1d32, Tbx20, Tbx3, Tbx5, Tcf21, Tgfb2, Th, Tie1, Tll1, Tmem94, Tnnc1, Trappc9, Trex1, Trim45, Ttn, Vac14, Vcan, Xiap, Xirp2, Xpnpep1, Zfpm2, Zic2, Zic3,
Zmiz1, Zmynd11

Gene set: MP_ABNORMAL_HEART_ATRIUM_MORPHOLOGY
any structural anomaly of one or both of the two upper chambers of the heart, to which the blood returns from the circulation
Exact source: MP:0003105
